Gene list: Acidosis, Lactic
Species: Homo sapiens
Database: Harmonizome dataset CTD Gene-Disease Associations
Link: http://ctdbase.org/detail.go?type=disease&acc=MESH:D000140
Set type: disease
Association: gene-disease associations by manual literature curation
Measurement: association by literature curation

Genes (231):
MT-TL1, DNM1L, PDHA1, PLAT, IFNG, TNF, EDN1, ADIPOQ, LPL, LEP, ALB, FASN, CASP3, IL6, CEBPA, SOD2, CDKN1A, PPARG, ME1, NFKB1, SHH, JUN, BCL2, HMOX1, CAT,
NOS2, NOS3, CYP3A4, PRKCZ, EIF4EBP1, RELA, CCND2, CPT1A, FAS, ABCB1, MAPK1, IKZF4, FOS, MMP2, CCL2, NFKBIA, LAMC2, POU5F1, SREBF1, VEGFA, PPARGC1A, SLC2A4, UCP1, IL10, TP53,
PCK1, SEPHS2, BAX, ABCB11, UCP2, MMP9, DDIT3, BDNF, IL2RA, CXCL8, TGFB1, NOCT, SLC2A3, SPP1, GUCY1B1, SPINK5, CASP7, NAP1L5, NGF, FOXA2, PDK4, G6PC1, CD36, CDKN1B, ABCC3,
PARP1, SERPINE2, NPPA, RBL1, PRKCB, STAR, MAPK3, CCNG1, SLC1A5, MAP2K2, PCNA, TH, HSPB1, IRS1, HIF1A, AKT1, EGR1, STAT3, UQCRB, COL3A1, EIF2A, OPA1, OAZ3, ASS1, SFXN2,
NUPR1, BNIP3L, IGF1, PPP1R2, CAPN2, TRIB3, PRDM1, PLCG1, IL12B, BTG2, CDC25A, FOSL2, CD44, HADH, MARCKS, SLC22A3, MYD88, CREB1, SLC7A8, GPX1, ABCC1, ELOVL3, PTGS2, GFAP, VAT1,
ATP5PD, REN, CXCL1, IL1B, S100A4, HNF4A, CCND1, SELENOP, G0S2, CCNL1, EIF2AK3, TMEM64, CDKN1C, CCN2, PRKACB, CCNE2, HSPA5, EPOR, GAPDH, APOA1, IFIT2, IFITM1, RPS6KA1, MAD2L2, RB1,
KLF6, OGT, PLSCR1, ICAM1, LAMB3, SLC16A6, CEBPB, PRKAA2, KLHL28, RPAIN, KIFC2, NFE2L2, KYNU, ALDH1A1, GLUL, GNAI2, S100A8, PKM, CA2, ABCG2, INSIG2, TNFSF10, GAMT, SLC39A14, KRT18,
CYBA, SLC22A4, H4C9, ACACA, NUCLEOLIN, TXN, ASNS, LIFR, ECHS1, PLOD2, PHF6, SLC25A12, MPO, KDM5A, MAPK9, CCNA2, ANXA1, SLC2A8, LPIN1, C3AR1, INSIG1, AGT, VDR, SYP, PPP3CA,
FN1, NRF1, RBL2, ALOX5AP, SLC29A1, FOLR1, SLC25A19, IL4, DDHD1, ISG15, F3, CFD, SLC38A2, AKR1B1, SST, TK2, HGF, IGFBP1, AQP9, IFIT1, LITAF, LEPR, PTGDS, ACTB, PPP2R5C,
PATJ, GSR, CAV1, NTS, ETV6, POMC
